ELF2 (E74 like ETS transcription factor 2)
Homo sapiens, DoRothEA, low-confidence levels D and E

Confidence scale: A (highest, curated) to E (lowest, predicted from motifs or co-expression)

Confidence E, positive mode of regulation (623):
ZNF808, ZNF37A, MDH2, SRRM1, PIGC, ANKRD49, GNPAT, LSM4, DNAJB9, UHRF2, GAPVD1, EDC4, PRP4K, RUFY3, TMEM127, MRPS23, ELOVL6, MAML1, PUM2, ZNF485, ZMPSTE24, ASPSCR1, DNAI1, CCDC137, ZNF343,
CREBRF, TINF2, GARRE1, PCNP, HPF1, WRAP73, ZNF136, ZNF227, SLK, BRCC3, RSF1, DCAF12, TANK, ZNF610, AP3B2, CRBN, ACTR2, ATG2B, PSMD14, FXR1, FBXO22, CPNE8, SP100, RSBN1, U2SURP,
MRPL18, MATR3, CCDC66, BRD10, EPC1, PCNX3, CEP95, RAB11FIP2, LRRC49, WDR33, HBP1, TLE4, PHC3, POLL, RUBCN, UGGT1, RHOT2, DDIT3, JOSD1, AFF1, SMURF2, LNP1, WNT2B, EOGT, ZNF480,
IKZF5, FOXP1, AP1M1, CHD1, MAT2B, CC2D1A, CTDSPL2, GNPTG, KRIT1, ZBTB1, TAF1, LRCH3, RIF1, CUL4A, MOSMO, CHMP2A, MBNL2, MFN1, TFG, COPS9, CCP110, PAIP2, WWOX, MED8, ATG4C,
TCP11, MTMR4, MIPEP, ATM, TRAF6, LZTS2, SEC24A, TATDN1, RLF, COQ8A, SUB1, OTUB1, PLSCR4, RO60, HEXA, SNRNP200, NUMB, ULK4, GALE, PADI3, TSLIG2, PHLDB3, CFAP36, MTERF4, SHKBP1,
ANKIB1, TOMM20, TOPORS, ZSWIM9, LIMD1, USP47, LMBR1L, AGO3, FAM241A, COMMD5, RPS27A, KBTBD2, ZNF528, ZFYVE16, UBXN4, CILK1, SMAD4, HECA, KIFC1, TMEM250, TADA3, DEK, GPBP1L1, CDK5RAP3, ARID3B,
L3HYPDH, PRDX2, ABR, TEDC1, CLHC1, CFAP61, FRG1, ARPC1A, DDX17, TIGD4, SZT2, TSG101, BLOC1S6, VCP, MUL1, HDDC2, DBNDD2, DMTF1, CLN3, ZFC3H1, BRAF, MAP3K3, S100PBP, CENPQ, ZMYND12,
FAM32A, QNG1, RNF217, CCDC134, RABEP2, CTU1, PPP1R21, ZNF529, TMEM33, PPP1R3C, KDSR, SF3B1, MORC3, SDR42E1, TOMM40, FSAF1, ZNF383, APEH, PSMF1, PAFAH1B2, ZNF333, ZNF585A, CLPTM1, CGGBP1, SLC10A7,
CELF6, FBXL20, PRDX5, FBXO3, SP110, ATF7, AP1S2, SNCA, RPL32, ZNF638, ERP44, BRAP, HSPH1, FBXO36, NOC2L, MYLIP, ZNF83, PTAR1, MAP4K3, NR2C2, SBNO2, THAP6, IST1, ZNF557, ZNF510,
ECHS1, NAA40, ADAM10, ZBTB44, PTPN12, TTC16, RBPJ, ZNF766, KAT5, PIGF, CFAP69, ZNF408, PCM1, KLHL2, KIF4A, RRAGB, TOPAZ1, COX6A1, SNRPE, PPIL2, SLC25A15, GTF2A2, ABHD17C, SOWAHC, ZDHHC17,
ZNF595, CFLAR, MRM1, EMSY, SLC25A1, DGKH, PDE12, ZNF484, KTI12, N4BP2L2, ZFAND6, TEX10, GPATCH8, HOOK3, SMIM26, MAN2B2, RSRC2, ZNF780A, GPD2, WDR83OS, ZNF180, BRF2, SLC25A17, PHIP, DLST,
GAB4, RESF1, FAM117A, PHF3, PDXDC1, CD3D, RAB4B, AGO2, RC3H1, WBP1L, DORIP1, ARHGEF4, CISD3, ARFIP1, SENP6, GRWD1, RAB5C, ZNF3, ZNF568, BACH2, CSAD, RAD51D, PCOTH, DTWD1, ZNF813,
ZNF816, PHRF1, ATF2, TRAIP, DENND4A, POLK, ZNF816-ZNF321P, WAC, ERH, CASP8AP2, PPIL4, GMPR2, CRB1, CD2BP2, WDR17, ARHGEF18, MED15, BAZ2B, TCP1, CEP44, VPS54, PRRC2C, VAMP4, KLHDC4, BMPR1A,
ZNF579, AURKA, RBM34, TSNARE1, ZNF175, LYPLA2, KIF27, ZNF740, ELP3, CENPC, RABL2A, AKAP9, SUN1, CSNK1G3, JKAMP, SCYL3, AGO4, SLC25A24, FCHO2, SCAF11, PLEKHA3, MYO1C, TTF1, KDELR3, ZCCHC8,
PPP1R11, TEK, ELP2, RNF4, CRB3, ZNF787, GANC, ZNF160, ARHGAP1, ZCCHC14, POLDIP2, ZKSCAN3, PM20D2, PHF10, KANSL1L, PHF23, DPP8, GLYCTK, CSGALNACT1, BRME1, ODF2, TOMM70, OGDH, NSD3, UBR2,
SPAM1, JPH4, MDM2, MAD2L1BP, CPSF7, DUSP22, SUPT16H, CAP1, ZMYM4, PPP6R3, DCAF7, KMT2E, ZNF567, KLHL24, E2F4, RIDA, REV1, SH3BP5L, TAPT1, NSMCE1, TTPAL, FBXO33, WDR48, FRA10AC1, CUTC,
STK3, RINL, ATP2C1, FAM219A, OSTM1, AHCTF1, IRS1, PRPF38B, TMCO4, PDZD11, CKS1B, ARID4B, ABHD13, ZNF226, TTBK2, SMIM7, ZNF445, KATNIP, KCTD18, NIPBL, USP36, TAL1, EGR1, SCOC, SPG21,
RUFY2, PLOD3, RNF146, AKAP10, TTC23L, CIB1, RPS16, PCDHGA5, ZNF277, MAP4K5, KICS2, PEX2, ZNF585B, UBLCP1, PRPF19, CACUL1, ZNF600, MMUT, DCAF1, DYRK1A, PAPOLG, CCNDBP1, SYNRG, USP11, ZNF12,
CARHSP1, ANKMY1, RNPS1, STAM2, HAT1, ZNF654, ZNF354B, MAGED2, KBTBD4, GGNBP2, FOXJ3, PLK2, ZNF320, DBR1, ARPC5L, SLC39A9, SEPTIN10, LRRC43, DOCK4, ZC3H11A, ZNF785, NEDD8, KIZ, TMEM38A, C11orf24,
WDR83, MED28, C1orf146, DUSP13B, CYB561, ZNF451, ZC3H7A, THAP5, SHC1, CPXM2, PARP8, CASTOR1, ICE2, DCAF5, CRIPT, FIBP, CSTF1, VPS26C, ZMYM5, PPP1CA, CSNK1E, DICER1, GPATCH2L, GTF2F1, TPD52L3,
FAM13A, BRD8, ZDHHC5, ZBTB41, SIAH1, NDUFS3, MAP3K7, ARIH1, ACAD10, ANKRD12, STIL, DCUN1D5, PTGES2, LIG4, ZNF677, RPL26L1, SRSF5, GTF3C1, MEIS1, ZNF177, DHX8, UBE2F, USP15, FNTA, PUS1,
POLD2, ESCO1, OTUD4, NGRN, PCDHB4, ZNF653, INVS, ZFP3, VPS13B, ZBED11, TSR3, REXO1, MYO9B, FMR1, MARCHF7, SDHAF2, PLEKHA1, ENTHD1, COPG1, ZFAND3, RSBN1L, HIPK3, ZNF791, CCNT1, DNAJC27,
CCNT2, TBC1D15, CCDC73, NDUFB9, GPALPP1, PNISR, RGS7, CDK9, KIAA0586, ZBTB34, ZNF578, CBLB, EIF1AD, TRAPPC10, FZD6, PRDM2, CCT2, YY1AP1, ZBED8L, RABL2B, PCID2, ZNF197, BTF3, NPAT, ATP7A,
ZNF845, SEC24C, UBL5, FTHL17, ZNF800, OXLD1, ILF3, PSMB1, PHF21A, CSNK1G1, EXOSC4, RBBP6, AURKAIP1, NT5C2, FDX2, ATP11C, UNC45A, TCF4, MTMR14, ZRANB2, SFMBT2, CLASP1, RB1CC1, ZNF615, UFC1,
UBXN7, TPRN, ZNF765, CCNL1, THAP10, RABGEF1, MBTD1, ASB3, MRE11, HAUS8, CNOT3, SIGMAR1, MLLT10, ZNF384, RMDN2, NKX6-3, CIAO1, ZNF611, BCLAF1, SETD5, FBXO7, RHBDD2, JMJD1C
